microRNA set: positive regulation of protein acetylation
Species: Homo sapiens
Database: miEAA, miRPathDB GO Biological process mature

microRNAs (14):
hsa-miR-519c-3p hsa-miR-301b-3p hsa-miR-128-3p hsa-miR-130b-3p hsa-miR-21-5p hsa-miR-4295 hsa-miR-561-3p hsa-miR-144-5p hsa-miR-519a-3p hsa-miR-27a-3p hsa-miR-574-3p hsa-miR-146a-5p hsa-miR-130a-3p hsa-miR-182-5p
